# VPS52

Organism: Homo sapiens
Source: Harmonizome dataset Pathway Commons Protein-Protein Interactions
Set type: interacting protein
Association: protein-protein associations from low-throughput or high-throughput protein-protein interaction data
Measurement: association by data aggregation

vacuolar protein sorting 52 homolog (S. cerevisiae). This gene encodes a protein that is similar to the yeast suppressor of actin mutations 2 gene. The yeast protein forms a subunit of the tetrameric Golgi-associated retrograde protein complex that is involved in vesicle trafficking from from both early and late endosomes, back to the trans-Golgi network. This gene is located on chromosome 6 in a head-to-head orientation with the gene encoding ribosomal protein S18. Alternative splicing results in multiple transcript variants. [provided by RefSeq, Jan 2014] (NCBI Entrez Gene Database, 6293)

Genes (523):
ABI1, ABR, ACAP2, ACSF2, ADRM1, AGK, ANAPC7, ANKFY1, ANXA6, ANXA9, AP1S1, AP2A1, AP2A2, AP2B1, AP2M1, AP3B1, AP3D1, AP3M1, AP3S1, APPL2, ARAF, ARAP3, ARCN1, ARF6, ARFGEF1,
ARFGEF2, ARFRP1, ARHGAP1, ARHGAP17, ARHGAP18, ARHGAP8, ARHGEF1, ARHGEF10L, ARHGEF2, ARHGEF26, ARL15, ARL2, ARL5A, ARL6IP1, ARL8B, ARNT2, ATG3, ATP6V0C, ATP6V1A, ATP6V1B2, ATP6V1C2, ATP6V1D, ATP6V1E1, ATP6V1H, ATR,
BAIAP2, BCAP31, BIN1, BLOC1S1, BLOC1S2, BLOC1S4, BNIP1, CAB39, CACNA1A, CALM1, CALR, CASK, CCT3, CCT4, CCT5, CCT8, CDC23, CDC42, CDC42BPB, CDC42BPG, CDC42SE2, CDIPT, CDK1, CDK11A, CDK5,
CEP55, CHEK1, CHMP6, CHP1, CIB1, CISD2, CKAP5, CLASP2, CLCN7, CLN5, CLPB, CLTA, COG3, COG4, COG5, COPB1, COPB2, COPE, COPZ1, CPLX1, CSNK1D, CSNK2A2, CTSA, CUX1, DCTN2,
DDX17, DDX3X, DDX3Y, DDX5, DGKQ, DIAPH1, DNM1L, DOCK1, DOCK5, DOP1B, DTNBP1, DUSP3, DYNC1I2, DYNC1LI1, DYNC1LI2, DYNLL1, DYNLRB1, ECSIT, EEF1A1, EEF1A1P5, EEF1A2, EGFR, EHD1, EHD4, EIF2B1,
EIF2B2, EIF2B3, EIF2B4, EIF2B5, EIF2S3, EIPR1, ELMO3, EPB41L2, EPB41L5, EPHB2, ERBB3, ERBIN, ERGIC1, ERGIC2, ERLIN2, EXOC1, EXOC2, EXOC3, EXOC4, EXOC5, EXOC6, EXOC7, EXOC8, EXPH5, FERMT1,
FGD3, FGD4, FIG4, FLII, FNBP1L, FUS, GADD45GIP1, GALC, GAPVD1, GBA1, GBF1, GDI2, GM2A, GNA11, GNAQ, GOLGA2, GOLGA7, GOLIM4, GOLPH3, GOLPH3L, GOLT1B, GOPC, GOSR1, GOSR2, GPRC5A,
GRTP1, GSK3B, GTPBP1, HAUS1, HAUS3, HAX1, HGS, HIP1, HIP1R, HLA-B, HNF4A, HOOK1, HOOK2, HSPA1L, HSPA5, HTT, ILK, IRF3, IRF9, IST1, ITPK1, JAK1, KCTD9, KHDRBS1, KHSRP,
KIF11, KIF5B, KLC1, KLC2, KLC4, KNTC1, LAMP1, LAMP2, LAMTOR3, LANCL1, LEMD3, LIN7C, LRBA, LSG1, LYN, MAD1L1, MAD2L1, MAP1S, MAP2K2, MAP2K3, MAP2K4, MAPK1, MAPK13, MAPK14, MAPK3,
MAPK8, MAPKAPK2, MAX, MCM2, MOB1B, MON2, MOSPD2, MRPS27, MTOR, MVB12A, MVP, MYC, MYL6, MYL6B, MYO6, MYOF, NAAA, NAGLU, NAPA, NAPG, NCAPG, NCSTN, NEDD1, NEK6, NEK9,
NEU1, NF1, NF2, NIBAN2, NKIRAS2, NME4, NRAS, NSF, NUDC, OSBP, OSBPL11, OSBPL3, OSBPL8, OXSR1, PACSIN2, PCTP, PCYOX1, PDCD4, PDS5A, PDS5B, PDZD8, PFKP, PGAM5, PHLDA2, PHLDA3,
PICK1, PIK3R1, PIK3R4, PITPNA, PITPNM1, PLA2G4A, PLEK2, PLEKHA1, PLEKHF2, PLIN3, PMF1, POLD1, PPM1B, PPP1CA, PPP2R1B, PPP2R2A, PPT1, PRKAA1, PRKAB1, PRKAG1, PRKAR2A, PRKDC, PSAP, PSEN1, PTK2,
PTK2B, PTP4A1, PTPN1, PTPN6, PTPN9, RAB13, RAB18, RAB1A, RAB1B, RAB20, RAB21, RAB25, RAB2A, RAB35, RAB3GAP2, RAB43, RAB5A, RAB5B, RAB7A, RAB8A, RAB9A, RABL2A, RAC1, RALA, RALB,
RANBP1, RANGAP1, RAP1A, RAP1GDS1, RAP2B, RB1, RBX1, REPS1, RHEB, RHOA, RHOF, RHOG, RHOT1, RHOT2, RIC8A, RIN1, RINT1, RMND1, ROCK1, RPS6KA1, RPS6KA3, RPS6KA4, RPS6KA5, RRAS, RRAS2,
RSU1, RTRAF, RUFY1, RUVBL1, SACM1L, SCAMP1, SCAMP2, SCAMP3, SCAMP4, SCARB2, SCFD2, SCYL1, SDF4, SEC22B, SEC31A, SEC61A1, SEC61B, SEC61G, SEL1L, SELENBP1, SEPTIN10, SEPTIN11, SEPTIN2, SEPTIN7, SEPTIN8,
SEPTIN9, SFT2D2, SGK3, SH2D3A, SH3BP1, SH3GL2, SH3GLB1, SH3GLB2, SHD, SIGMAR1, SKP1, SLC30A9, SMAD2, SMAD4, SMC1A, SMC3, SMC4, SNAP23, SNAP29, SNAPIN, SNF8, SNTB2, SNX1, SNX12, SNX13,
SNX14, SNX15, SNX17, SNX2, SNX27, SNX3, SNX4, SNX5, SNX6, SNX7, SNX8, SNX9, SPC25, STAM, STARD7, STAT1, STAT3, STAT5A, STAT5B, STAT6, STEAP3, STK38, STK39, STOML2, STX12,
STX17, STX18, STX3, STX4, STX5, STX6, STX7, STXBP2, STXBP3, SYK, SYNJ2BP, TAF1, TAGLN2, TAOK1, TAOK3, TAP1, TAP2, TBC1D1, TBC1D10B, TBC1D15, TBC1D17, TBC1D4, TBC1D9B, TCP1, TELO2,
TFG, TGFBRAP1, TJP2, TLN1, TM9SF1, TMED1, TMEM109, TNFAIP8, TNK1, TRAF6, TRAPPC3, TRAPPC4, TRAPPC5, TRIM28, TSC1, TSG101, TSGA10, TTC19, TTI1, TUBA1A, TUBA1C, TUBB, TUBGCP2, TXLNA, UBC,
UNC93B1, URGCP, USE1, USO1, USP9X, VAC14, VAMP3, VAMP4, VAPA, VAPB, VASP, VAT1, VPS11, VPS16, VPS18, VPS25, VPS26A, VPS28, VPS29, VPS33A, VPS33B, VPS35, VPS36, VPS37B, VPS39,
VPS45, VPS51, VPS53, VPS54, VRK1, VTA1, VTI1A, WASH2P, WASHC4, WASHC5, WDFY1, WDFY3, WLS, WRNIP1, XPO4, XPO5, XPO7, XPOT, YIF1A, YKT6, ZFPL1, ZW10, ZWILCH

Link: http://www.ncbi.nlm.nih.gov/gene/6293
